GO term: mitochondrion-mitochondrion outer membrane tether activity
Species: Rattus norvegicus
Database: Gene Ontology annotations
Description: The binding activity of a molecule that brings together two mitochondrion membranes via membrane lipid binding or by interacting with a mitochondrial outer membrane protein, to establish or maintain the localization of the mitochondrion.
Identifier: GO:0160204
Parent terms: is a membrane-membrane adaptor activity
Aspect: molecular function
Evidence codes: IEA electronic annotation; ISO sequence orthology

Genes annotated directly (4):
- Nme3 (NME/NM23 nucleoside diphosphate kinase 3): enables, IEA; ISO
- Nme4 (NME/NM23 nucleoside diphosphate kinase 4): enables, IEA; ISO
- Rab11fip3 (RAB11 family interacting protein 3): enables, ISO
- Trabd (TraB domain containing): enables, ISO
